Organism: Mus musculus
Source: Alliance of Genome Resources disease annotations
Evidence codes: IEA electronic annotation; TAS traceable author statement

Associated genes (7):
- Cfhr2 (complement factor H-related 2): implicated via orthology, IEA based on CFHR3 (Hsa)
- Cfhr1 (complement factor H-related 1): implicated via orthology, IEA based on CFHR1 (Hsa)
- Cryba1 (crystallin, beta A1): implicated, TAS (Cryba1<tm1.1Dbsa>) PMID:25257511
- Vldlr (very low density lipoprotein receptor): implicated, TAS (Vldlr<tm1Her>) PMID:18172119
- Hmcn1 (hemicentin 1): implicated via orthology, IEA based on HMCN1 (Hsa)
- Apoe (apolipoprotein E): implicated via orthology, IEA based on APOE (Hsa)
- Apob (apolipoprotein B): implicated via orthology, IEA based on APOB (Hsa)

Disease: age related macular degeneration 1
An age related macular degeneration associated with polymorphism in the hemicentin gene (HMCN1) on chromosome 1q25.3-q31.1.
Identifier: DOID:0110014
Synonyms: age related maculopathy 1; ARMD1
Parent terms: is a age related macular degeneration
